Organism: Homo sapiens
Source: Enrichr library PFOCR Pathways 2023
Set type: genes read from a pathway figure of a published paper
Resource: https://pfocr.wikipathways.org/

Genes (12):
- BAD (BCL2 associated agonist of cell death)
- BCR (BCR activator of RhoGEF and GTPase)
- CDT1 (chromatin licensing and DNA replication factor 1)
- CHL1 (cell adhesion molecule L1 like)
- EIF4E (eukaryotic translation initiation factor 4E)
- GAL (galanin and GMAP prepropeptide)
- IDE (insulin degrading enzyme)
- MTOR (mechanistic target of rapamycin kinase)
- PAM (peptidylglycine alpha-amidating monooxygenase)
- PPIA (peptidylprolyl isomerase A)
- PTEN (phosphatase and tensin homolog)
- TRA (T cell receptor alpha locus)

Set: PMC8058408 F5
Study: PMC8058408
